Gene signatures from one study
Organism: Mus musculus
Source: MSigDB 2026.2.Mm, chemical and genetic perturbations
Publication: Wiemann SU et al., PMID 15608677

Telomere shortening limits the regenerative capacity of cells during aging and chronic disease but at the same time inhibits tumor progression, and it has yet to be determined which of these mechanisms is dominantly affecting organismal survival. Here we show that telomere shortening in telomerase knockout (mTERC-/-) mice in combination with chronic liver damage significantly reduced organismal survival even though telomere shortening strongly inhibited liver tumor formation. Decreased survival induced by telomere shortening correlated with an imbalance between liver cell proliferation and liver cell apoptosis. Specific changes in gene expression were associated with telomere shortening and chronic liver damage and these gene expression changes were partially reversed by adenovirus mediated telomerase gene delivery. This study gives experimental evidence that the negative impact of telomere shortening on organ homeostasis and organismal survival can surpass the beneficial effects of telomere shortening on suppression of tumor growth in the setting of chronic organ damage.

WIEMANN_TELOMERE_SHORTENING_AND_CHRONIC_LIVER_DAMAGE_DN
Genes down-regulated by telomere shortening due to the knockout of TERC in the presence of chronic liver damage. Source: Table 1.
7 genes: Ccl5, Cyp2c39, H19, Hmgcr, Ngp, Nr1d2, S100a9

WIEMANN_TELOMERE_SHORTENING_AND_CHRONIC_LIVER_DAMAGE_UP
Genes up-regulated by telomere shortening due to the knockout of TERC in the presence of chronic liver damage. Source: Table 1.
12 genes: Alad, Aurka, Bmal1, Ces1c, Cry1, Cyp2b9, Cyp4a10, Erdr1x, Gpi1, H1f2, Orm3, Tubb2a
